Cell type: Monocyte, Peripheral blood, Leukemia
Species: Homo sapiens
Database: CellMarker 2.0
Cell Ontology: CL:0000576
Papers: Single-cell multiomic analysis identifies regulatory programs in mixed-phenotype acute leukemia. Nature biotechnology 2019 (PMID 31792411)
Tissue: Peripheral blood
Condition: Leukemia

Marker genes (1):
- CD14 (CD14 molecule): experiment (PMID 31792411)
